Human parainfluenza virus 4a non-structural protein V (gene: V)
Homo sapiens, Enrichr library Virus-Host PPI P-HIPSTer 2020

Set type: human proteins that interact, or are predicted to interact, with a virus or viral protein
Resource: http://phipster.org/

Genes (24):
TRIB3, SFN, YWHAZ, HSP90AA1, DDB1, ITGA4, STAT1, CDK2, ARHGEF4, SRC, BAG3, YWHAH, CSNK2A1, YWHAQ, GRB2, GSK3B, YWHAG, YWHAB, FN1, ARRB2, ELAVL1, ATM, YWHAE, STAT3
